# ZNF48 human tf ARCHS4 coexpression

Organism: Homo sapiens
Source: Enrichr library ARCHS4 TFs Coexp
Set type: genes whose expression correlates most with the named gene across public RNA-seq samples
Resource: http://amp.pharm.mssm.edu/archs4

Genes (299):
CDC34, AUTS2, RPL7A, RPSA, HES6, RPS24P6, AC107982.4, CNIH2, DBNDD1, RPL36A, GSK3A, RP11-507E23.1, RPS9, FAM90A17, RP11-1042B17.1, CTB-50L17.2, CARHSP1, COPS9, PCGF2, FIMP1, FAM171A2, BBC3, RPL13, COX7C, CASTOR3P,
PHF21B, ZSCAN18, MARVELD1, MARCKSL1, CDKN1C, ZNF219, NR2F6, RP11-255I10.1, BLOC1S4, LHX2, NDN, TM7SF2, RPS7, MAP6, CUTA, ARID3B, FHP1, DDX46, KLHDC8B, MEIS3, AC069154.4, CECR2, ATP5MC2, PABPN1, SAP30L,
ECI1, RPL21P40, SMARCA4, AC079150.2, NUCKS1, PFDN6, IGFALS, RP11-366M4.17, ZIC5, FNDC5, CTD-2218G20.1, TSPAN18, TCF3, RPL37P6, RPL17P26, RPS18, SIX5, SELENOH, RP11-566K19.9, RP11-1396O13.1, CH17-262O2.2, RP11-377K22.2, NT5DC2, EFS, RP11-216N21.2,
LLGL1, BASP1, DHFR, GTPBP3, DPYSL4, RPL17, ZFHX2, JPT2, YTHDF1, RPL37, KPNB1, CENPV, RPS15A, GS1-393G12.13, RPS23, ZNF423, RPS8, B3GALT6, EVI5L, SLIRP, CCNB1IP1, SNRPF, LRRC47, ELAVL3, CRB2,
COL26A1, FSCN1, RPS11, RPL11, NPIPA3, RP11-296O14.1, MEX3A, DAZAP1, BCAR1, RTF1, NAV1, SSBP3, CTD-2086L14.1, CBX1, AC073610.5, IGF2BP1, PPDPF, C8orf58, RPL13A, ZNF618, RND2, RP11-563H6.1, C9orf40, FBRSL1, DPYSL3,
MIDN, RP11-796G6.1, IGFBP2, LIN28A, SFRP2, CHCHD1, SVBP, SALL2, RPS20, RP11-397E7.1, H3-3A, RP11-494M8.1, HIC2, MAGEF1, BCRP3, CENPW, CTA-276O3.4, LEMD1, CTBP2, H2AZ2, ZFTA, RPS2P24, TCF7L1, UBE2S, CTXN1,
RPS29, INSM1, CAMSAP3, NEFM, ZRSR2, GDF11, RP11-793K1.1, UCHL1, RPL17P25, RPL26, LOC102724560, NICOL1, RPS15AP11, UBL5, ARL3, RPS27A, VRTN, MALSU1, KIF26A, RPS19, NABP2, RPS3AP53, VPS37D, RPL37A, RP11-383G10.3,
CCDC34, COX17P1, SBK1, RP11-372E1.1, AC005786.3, ZACN, GPC2, NPDC1, ARVCF, GPR107, CIBAR1, RPL3P4, GTF2IP1, RPS17, LRRC4B, PAGR1, AC007365.4, RP11-420C9.1, LSM14B, PTOV1, RP11-325O24.5, SERF1B, TMEM121B, NSUN5P2, CDC25A,
KCNH8, TIMM8B, MAP1B, SEPHS1, RPS2, C1orf122, AC004019.10, MLLT1, PDAP1, SETD6, RPL17P37, TIMM13, ZSWIM4, TFAP2B, AFDN, PTMS, B4GALNT4, IRX2, RPS15AP12, SEMA6A, PATZ1, ZNF579, SOX2, LHX5, FUZ,
TRIM24, RPL27, NLGN2, SIX3, TLE1, HES4, RP3-507I15.1, CELF5, HES5, ZMYND19, NIPSNAP1, NHLH1, CSNK1E, RP11-283C24.2, SOX12, RPS20P5, GLIS2, RPL38P3, CYTH2, MDK, COXFA4, NME4, GJD2, NAT14, HMGN5,
NKD2, HNRNPAB, USP42, NEDD8, RRAGA, NKAIN1, RPS27P14, RPL35A, RACK1, RP1-52D1.1, HNRNPA1P40, KHDRBS1, TRAF4, RPS8P10, TCAF1, RPL24P8, METRN, IGF2BP2, MT-ATP6, CACNG7, RCOR2, RPL36AP39, ZNF696, CBX2, LENG9,
AC105399.2, LINGO1, RAB15, DENND2A, SMARCD1, RP11-20O24.4, POU4F2, GKAP1, ZNF787, SMARCC1, UNCX, RP5-882O7.1, RPS10, RPL35, PPM1N, TRIM28, NDUFS6, RP11-536P16.2, HNRNPUP1, BCL2L12, CHD4, DDAH2, PTMAP5, C11orf91
